Organism: Mus musculus
Source: miEAA, miRTarBase mature

microRNAs (5):
- mmu-miR-365-3p
- mmu-miR-509-5p
- mmu-miR-145a-5p
- mmu-miR-3086-3p
- mmu-miR-702-3p

microRNA set: Pramef8
